Gene list: X-linked intellectual disability-cardiomegaly-congestive heart failure syndrome ORPHA:324410
Species: Homo sapiens
Database: Enrichr library Orphanet Augmented 2021
Set type: genes associated with a disease
Resource: http://www.orphadata.org/

Genes (101):
- ABCA6 (ATP binding cassette subfamily A member 6)
- AIF1 (allograft inflammatory factor 1)
- APOL3 (apolipoprotein L3)
- APOL4 (apolipoprotein L4)
- APOL6 (apolipoprotein L6)
- ARHGAP15 (Rho GTPase activating protein 15)
- BTK (Bruton tyrosine kinase)
- C3AR1 (complement C3a receptor 1)
- CASP10 (caspase 10)
- CD163 (CD163 molecule)
- CD180 (CD180 molecule)
- CD209 (CD209 molecule)
- CD36 (CD36 molecule (CD36 blood group))
- CD53 (CD53 molecule)
- CD80 (CD80 molecule)
- CD84 (CD84 molecule)
- CD86 (CD86 molecule)
- CD93 (CD93 molecule)
- CIITA (class II major histocompatibility complex transactivator)
- CLEC10A (C-type lectin domain containing 10A)
- CLEC12A (C-type lectin domain family 12 member A)
- CLEC1A (C-type lectin domain family 1 member A)
- CLEC2B (C-type lectin domain family 2 member B)
- CLEC4E (C-type lectin domain family 4 member E)
- CLEC7A (C-type lectin domain containing 7A)
- CLIC2 (CLIC family member 2)
- CMKLR1 (chemerin chemokine-like receptor 1)
- CR1 (complement C3b/C4b receptor 1 (Knops blood group))
- CSF2RB (colony stimulating factor 2 receptor subunit beta)
- CTSS (cathepsin S)
- CYBB (cytochrome b-245 beta chain)
- CYSLTR2 (cysteinyl leukotriene receptor 2)
- DNASE1L3 (deoxyribonuclease 1L3)
- EMCN (endomucin)
- ENTPD1 (ectonucleoside triphosphate diphosphohydrolase 1)
- EVI2A (ecotropic viral integration site 2A)
- EVI2B (ecotropic viral integration site 2B)
- FCER1G (Fc epsilon receptor Ig)
- FCGR2A (Fc gamma receptor IIa)
- FCGR2B (Fc gamma receptor IIb)
- FCGR2C (Fc gamma receptor IIc (gene/pseudogene))
- FGD2 (FYVE, RhoGEF and PH domain containing 2)
- FGL2 (fibrinogen like 2)
- FOLR2 (folate receptor beta)
- FPR3 (formyl peptide receptor 3)
- GAB3 (GRB2 associated binding protein 3)
- GBP4 (guanylate binding protein 4)
- GGTA1P
- GIMAP2 (GTPase, IMAP family member 2)
- GIMAP5 (GTPase, IMAP family member 5)
- GIMAP6 (GTPase, IMAP family member 6)
- GIMAP8 (GTPase, IMAP family member 8)
- GMFG (glia maturation factor gamma)
- GPR183 (G protein-coupled receptor 183)
- HAVCR2 (hepatitis A virus cellular receptor 2)
- HCLS1 (hematopoietic cell-specific Lyn substrate 1)
- IGSF6 (immunoglobulin superfamily member 6)
- IL10RA (interleukin 10 receptor subunit alpha)
- ITGAX (integrin subunit alpha X)
- JAK2 (Janus kinase 2)
- KMO (kynurenine 3-monooxygenase)
- LAPTM5 (lysosomal protein transmembrane 5)
- LCP2 (lymphocyte cytosolic protein 2)
- LILRB1 (leukocyte immunoglobulin like receptor B1)
- LILRB2 (leukocyte immunoglobulin like receptor B2)
- LILRB4 (leukocyte immunoglobulin like receptor B4)
- LILRB5 (leukocyte immunoglobulin like receptor B5)
- LST1 (leukocyte specific transcript 1)
- LY86 (lymphocyte antigen 86)
- MNDA (myeloid cell nuclear differentiation antigen)
- MPEG1 (macrophage expressed 1)
- MRC1 (mannose receptor C-type 1)
- MS4A4A (membrane spanning 4-domains A4A)
- MS4A6A (membrane spanning 4-domains A6A)
- MS4A7 (membrane spanning 4-domains A7)
- MSR1 (macrophage scavenger receptor 1)
- NCKAP1L (NCK associated protein 1 like)
- NPL (N-acetylneuraminate pyruvate lyase)
- P2RX7 (purinergic receptor P2X 7)
- PECAM1 (platelet and endothelial cell adhesion molecule 1)
- PIK3CG (phosphatidylinositol-4,5-bisphosphate 3-kinase catalytic subunit gamma)
- PLEK (pleckstrin)
- PTGIR (prostaglandin I2 receptor)
- PTPRC (protein tyrosine phosphatase receptor type C)
- RASGRP3 (RAS guanyl releasing protein 3)
- RCSD1 (RCSD domain containing 1)
- RNASE6 (ribonuclease A family member 6)
- SAMSN1 (SAM domain, SH3 domain and nuclear localization signals 1)
- SIGLEC9 (sialic acid binding Ig like lectin 9)
- SRGN (serglycin)
- SUCNR1 (succinate receptor 1)
- TFEC (transcription factor EC)
- TLR8 (toll like receptor 8)
- TMEM273 (transmembrane protein 273)
- TNFRSF1B (TNF receptor superfamily member 1B)
- TNFSF13B (TNF superfamily member 13b)
- TYROBP (transmembrane immune signaling adaptor TYROBP)
- VSIG4 (V-set and immunoglobulin domain containing 4)
- WDFY4 (WDFY family member 4)
- XAF1 (XIAP associated factor 1)
- ZNF366 (zinc finger protein 366)
